# BEX2

Organism: Homo sapiens
Source: miEAA, NPInter mature

microRNAs (8):
- hsa-miR-140-3p
- hsa-miR-1909-3p
- hsa-miR-197-3p
- hsa-miR-204-3p
- hsa-miR-3153
- hsa-miR-4261
- hsa-miR-4270
- hsa-miR-671-3p
